Antigen-presenting cell, Undefined
Mus musculus, CellMarker 2.0

Cell Ontology: CL:0000145
Papers: Single-cell transcriptomics of the naked mole-rat reveals unexpected features of mammalian immunity. PLoS biology 2019 (PMID 31751331)
Tissue: Undefined
Condition: normal

Marker genes (3):
- Cd68 (CD68 antigen): experiment (PMID 31751331)
- C1qa (complement component 1, q subcomponent, alpha polypeptide): experiment (PMID 31751331)
- Ccl6 (C-C motif chemokine ligand 6): experiment (PMID 31751331)
